Organism: Caenorhabditis elegans
Source: Alliance of Genome Resources disease annotations
Evidence codes: IEA electronic annotation

Associated genes (4):
- abhd-5.1 (Abhydrolase domain-containing protein abhd-5.1): implicated via orthology, IEA based on ABHD5 (Hsa)
- lid-1 (AB hydrolase-1 domain-containing protein;Abhydrolase domain-containing protein lid-1): implicated via orthology, IEA based on ABHD5 (Hsa)
- abt-2 (ABC transporter domain-containing protein): implicated via orthology, IEA based on ABCA12 (Hsa)
- abhd-5.2 (Abhydrolase domain-containing protein abhd-5.2): implicated via orthology, IEA based on ABHD5 (Hsa)

Disease: autosomal recessive congenital ichthyosis 1
An autosomal recessive congenital ichthyosis that is characterized by lamellar ichthyosis, ectropion, eclabium and hyperkeratosis that has material basis in homozygous or compound heterozygous mutation in the TGM1 gene on chromosome 14q11.2.
Identifier: DOID:0060656
Synonyms: ARCI1; AUTOSOMAL RECESSIVE CONGENITAL ICHTHYOSIS TYPE 1; bathing suit ichthyosis; collodion baby syndrome; collodion baby syndromes; collodion fetus
Parent terms: is a autosomal recessive congenital ichthyosis
